Organism: Homo sapiens
Source: DGIdb

Targets (11):
- TP53 (tumor protein p53): JAX-CKB
- ERBB2 (erb-b2 receptor tyrosine kinase 2): PharmGKB
- ESR2 (estrogen receptor 2): PharmGKB
- PIK3CA (phosphatidylinositol-4,5-bisphosphate 3-kinase catalytic subunit alpha): CIViC, JAX-CKB, PharmGKB
- ESR1 (estrogen receptor 1): PharmGKB
- AKT1 (AKT serine/threonine kinase 1): inhibitor; CIViC, ChEMBL, ClearityFoundationClinicalTrial, GuideToPharmacology, MyCancerGenome, OncoKB, PharmGKB, TTD
- MTOR (mechanistic target of rapamycin kinase): CIViC
- PTEN (phosphatase and tensin homolog): CIViC, JAX-CKB, PharmGKB
- AKT2 (AKT serine/threonine kinase 2): inhibitor; CIViC, ChEMBL, ClearityFoundationClinicalTrial, GuideToPharmacology
- AKT3 (AKT serine/threonine kinase 3): inhibitor; CGI, ChEMBL, ClearityFoundationClinicalTrial, GuideToPharmacology, TTD
- STK11 (serine/threonine kinase 11): JAX-CKB

Compound: CAPIVASERTIB
